Organism: Bos taurus
Source: Gene Ontology annotations
Aspect: molecular function
Evidence codes: IEA electronic annotation

Genes annotated directly (1):
- CRLS1: enables, IEA

GO term: cardiolipin synthase (CMP-forming) activity
Catalysis of the reaction: a CDP-1,2-diacyl-sn-glycerol + a 1,2-diacyl-sn-glycero-3-phospho-(1'-sn-glycerol) = a cardiolipin + CMP + H+.
Identifier: GO:0043337
Synonyms: CDP-diacylglycerol-phosphatidylglycerol phosphatidyltransferase activity
Parent terms: is a phosphatidyltransferase activity
